Disease: myofibrillar myopathy 4
Species: Rattus norvegicus
Database: Alliance of Genome Resources disease annotations
Description: A myofibrillar myopathy that has material basis in heterozygous mutation in the ZASP gene on chromosome 10.
Identifier: DOID:0080095
Synonyms: MARKESBERY-GRIGGS DISTAL MYOPATHY; MFM4; zaspopathy
Parent terms: is a autosomal dominant disease; is a myofibrillar myopathy
Evidence codes: IEA electronic annotation

Associated genes (3):
- Ldb3 (LIM domain binding 3): implicated via orthology, IEA based on LDB3 (Hsa), Zasp52 (Dme)
- Pdlim5 (PDZ and LIM domain 5): implicated via orthology, IEA based on Zasp52 (Dme)
- Pdlim7 (PDZ and LIM domain 7): implicated via orthology, IEA based on Zasp52 (Dme)
